Organism: Homo sapiens
Source: Gene Ontology annotations
Aspect: biological process
Evidence codes: IBA biological aspect of ancestor; IEA electronic annotation; ISS sequence or structural similarity; TAS traceable author statement

Genes annotated directly (8):
- CSPG5 (chondroitin sulfate proteoglycan 5): involved in, IBA
- DHFR (dihydrofolate reductase): involved in, ISS (part of response to axon injury)
- FOLR1 (folate receptor alpha): involved in, ISS (part of response to axon injury); IEA
- MAPK8IP3 (mitogen-activated protein kinase 8 interacting protein 3): involved in, ISS
- MTR (5-methyltetrahydrofolate-homocysteine methyltransferase): involved in, ISS (part of response to axon injury); IEA
- NREP: involved in, IBA; IEA
- RTN4RL1 (reticulon 4 receptor like 1): involved in, TAS PMID:14664809
- RTN4RL2 (reticulon 4 receptor like 2): involved in, TAS PMID:14664809

Genes annotated directly: involved in, IEA (4):
CTNNA1, JAK2, DAG1, ISL1

Further genes annotated to more specific terms (5):
APOA4, APOD, MAP1B, MMP2, TSPO

GO term: axon regeneration
The regrowth of axons following their loss or damage.
Identifier: GO:0031103
Parent terms: is a neuron projection regeneration; is a response to axon injury; is a axon development
Child terms with annotated genes: peripheral nervous system axon regeneration (5)
